Organism: Dictyostelium discoideum
Source: Gene Ontology annotations
Aspect: biological process
Evidence codes: IBA biological aspect of ancestor

Genes annotated directly (1):
- mtyrS (tyrosine-tRNA ligase): involved in, IBA

GO term: mitochondrial tyrosyl-tRNA aminoacylation
The process of coupling tyrosine to tyrosyl-tRNA in a mitochondrion, catalyzed by tyrosyl-tRNA synthetase. In tRNA aminoacylation, the amino acid is first activated by linkage to AMP and then transferred to either the 2'- or the 3'-hydroxyl group of the 3'-adenosine residue of the tRNA.
Identifier: GO:0070184
Parent terms: is a tyrosyl-tRNA aminoacylation; is a tRNA aminoacylation for mitochondrial protein translation
